microbody
Homo sapiens, Harmonizome dataset GO Cellular Component Annotations 2015

Cytoplasmic organelles, spherical or oval in shape, that are bounded by a single membrane and contain oxidative enzymes, especially those utilizing hydrogen peroxide (H2O2). (Gene Ontology, GO_0042579)

Link: http://amigo.geneontology.org/amigo/term/GO:0042579
Set type: cellular component

Genes (118):
ACSL6, PEX5L, MVD, DDO, PEX10, SCP2, PEX11B, HSDL2, DHRS4, PEX7, IDI2, MARF1, HMGCR, HAO1, PXMP4, STING1, PXT1, NUDT7, DECR2, HACL1, ABCD4, PEX16, MPV17, PNPLA8, ABCD1,
AGPS, PXMP2, PRDX5, PEX1, HAO2, TMEM135, LONP2, MPV17L, NOS2, ACSL4, PHYH, SERHL2, MIEF2, URAD, FAR2, NUDT19, TKT, PEX6, ACSL3, CROT, HSD17B4, PEX3, AOC1, VIM, IDI1,
AMACR, PEX11G, MTARC2, RAB8B, ACSL1, PECR, ACOXL, XDH, GBF1, TYSND1, PTGR3, GNPAT, CRAT, TTC1, MUL1, MIEF1, HMGCL, PEX2, MLYCD, PEX12, EHHADH, MAVS, IMPDH2, PEX11A, ECH1,
FNDC5, PEX26, TRIM37, GSTK1, PMVK, SZT2, DNM1L, BAAT, IDH1, FIS1, SLC25A17, FAR1, MAP2K2, AKAP11, CAT, ACBD5, ISOC1, ACOT4, TMEM35A, PEX14, ACAD11, IDE, EPHX2, NUDT12, ATAD1,
ABCD3, MGST1, MVK, SOD1, ACAA1, ACOX2, PEX5, AGXT, MFF, ACOX3, ACOX1, ABCD2, DAO, PEX19, PEX13, PIPOX, SLC27A2, MYO5A
